Set: response to cAMP (GO:0051591)
Species: Drosophila melanogaster
Database: FlyEnrichr library GO Biological Process GeneRIF Predicted zscore
Set type: genes predicted for the term from their co-expression with genes already linked to it

Genes (88):
wnd, Src42A, EcR, Nrx-IV, fz2, drl, Kdm2, Dll, ewg, mirr, esn, B-H1, emc, Tollo, psq, pum, Egfr, Fak, br, Fas3, chn, nkd, stan, ec, CtBP,
fng, heph, bowl, Psi, TBPH, robo2, Cad99C, Wnt5, ft, Nrg, wg, sas, sinu, jing, N, ds, DIP2, RhoGAPp190, Dad, ogre, PlexB, wdb, Ptp4E, Tnks, pod1,
dlp, ed, Ptp10D, fs(1)h, shg, Inx2, PDZ-GEF, Sema2b, ab, klar, gukh, sd, hbs, spen, babo, grh, fj, AGO1, Cirl, Ten-a, tkv, dally, ci, rols, Cap-H2,
sano, uif, noc, pk, Ser, 18w, Gli, en, Toll-7, kug, trn, tara, DCP2
